Disease: striatal degeneration 2
Species: Homo sapiens
Database: Rat Genome Database disease ontology annotations
Description: A multiple system atrophy characterized by hyperkinetic movements, mainly chorea, resulting from dysfunction of the basal ganglia that has material basis in heterozygous mutation in the PDE10A gene on chromosome 6q27.
Identifier: DOID:0060998
Synonyms: ADSD2; striatal degeneration, autosomal dominant 2
Parent terms: is a multiple system atrophy; is a Striatal Degeneration, Autosomal Dominant
Evidence codes: IAGP association of genotype and phenotype

Genes annotated directly (1):
- PDE10A (phosphodiesterase 10A): IAGP from ClinVar; IAGP from OMIM; IAGP from ClinVar PMID:25741868; 1 more
